Gene list: eastern
Species: Homo sapiens
Database: Harmonizome dataset GeneRIF Biological Term Annotations
Set type: biological term
Association: gene-biological term associations from literature-supported statements describing functions of genes
Measurement: association by literature curation

Genes (82):
- ACTG2 (actin gamma 2, smooth muscle)
- ADH1B (alcohol dehydrogenase 1B (class I), beta polypeptide)
- ALOX5 (arachidonate 5-lipoxygenase)
- ALOX5AP (arachidonate 5-lipoxygenase activating protein)
- APC (APC regulator of Wnt signaling pathway)
- ATM (ATM serine/threonine kinase)
- BRAF (B-Raf proto-oncogene, serine/threonine kinase)
- BRCA1 (BRCA1 DNA repair associated)
- BRCA2 (BRCA2 DNA repair associated)
- CARD11 (caspase recruitment domain family member 11)
- CASP7 (caspase 7)
- CBS (cystathionine beta-synthase)
- CD14 (CD14 molecule)
- CDK5R1 (cyclin dependent kinase 5 regulatory subunit 1)
- CNGA3 (cyclic nucleotide gated channel subunit alpha 3)
- CYP1A1 (cytochrome P450 family 1 subfamily A member 1)
- CYP2D6 (cytochrome P450 family 2 subfamily D member 6 (gene/pseudogene))
- CYP2E1 (cytochrome P450 family 2 subfamily E member 1)
- DBH (dopamine beta-hydroxylase)
- ERCC4 (ERCC excision repair 4, endonuclease catalytic subunit)
- ERCC5 (ERCC excision repair 5, endonuclease)
- F2 (coagulation factor II, thrombin)
- F5 (coagulation factor V)
- FOXP4 (forkhead box P4)
- FTO (FTO alpha-ketoglutarate dependent dioxygenase)
- G6PC3 (glucose-6-phosphatase catalytic subunit 3)
- G6PD (glucose-6-phosphate dehydrogenase)
- GJB2 (gap junction protein beta 2)
- GJB6 (gap junction protein beta 6)
- GPRC6A (G protein-coupled receptor class C group 6 member A)
- GSTT1 (glutathione S-transferase theta 1)
- HFE (homeostatic iron regulator)
- HLA-A (major histocompatibility complex, class I, A)
- HP (haptoglobin)
- HPSE (heparanase)
- IL1A (interleukin 1 alpha)
- IL1B (interleukin 1 beta)
- IL6 (interleukin 6)
- IRGM (immunity related GTPase M)
- KRAS (KRas proto-oncogene, GTPase)
- LDAH (lipid droplet associated hydrolase)
- LPL (lipoprotein lipase)
- LRRK2 (leucine rich repeat kinase 2)
- LTA4H (leukotriene A4 hydrolase)
- LTC4S (leukotriene C4 synthase)
- MAOA (monoamine oxidase A)
- MAPK1 (mitogen-activated protein kinase 1)
- MBL2 (mannose binding lectin 2)
- MEFV (MEFV innate immunity regulator, pyrin)
- MICA (MHC class I polypeptide-related sequence A)
- MMP1 (matrix metallopeptidase 1)
- MTHFR (methylenetetrahydrofolate reductase)
- MTOR (mechanistic target of rapamycin kinase)
- MYBPC3 (myosin binding protein C3)
- NAT2 (N-acetyltransferase 2)
- NKX2-3 (NK2 homeobox 3)
- NOS3 (nitric oxide synthase 3)
- NPHS2 (NPHS2 stomatin family member, podocin)
- NQO1 (NAD(P)H quinone dehydrogenase 1)
- PAH (phenylalanine hydroxylase)
- PALB2 (partner and localizer of BRCA2)
- PARK7 (Parkinsonism associated deglycase)
- PCK1 (phosphoenolpyruvate carboxykinase 1)
- PIK3CA (phosphatidylinositol-4,5-bisphosphate 3-kinase catalytic subunit alpha)
- PLCE1 (phospholipase C epsilon 1)
- PRKN (parkin RBR E3 ubiquitin protein ligase)
- PSCA (prostate stem cell antigen)
- RFX6 (regulatory factor X6)
- SERPING1 (serpin family G member 1)
- SLC12A3 (solute carrier family 12 member 3)
- SLC2A10 (solute carrier family 2 member 10)
- SLC2A9 (solute carrier family 2 member 9)
- SLC6A4 (solute carrier family 6 member 4)
- STAT1 (signal transducer and activator of transcription 1)
- TGFBI (transforming growth factor beta induced)
- TIRAP (TIR domain containing adaptor protein)
- TLR9 (toll like receptor 9)
- TMIE (transmembrane inner ear)
- TNF (tumor necrosis factor)
- TNFAIP3 (TNF alpha induced protein 3)
- TP53 (tumor protein p53)
- VDR (vitamin D receptor)
